epilepsy
Drosophila melanogaster, Alliance of Genome Resources disease annotations

A brain disease that is characterized by the occurrance of at least two unprovoked seizures resulting from a persistent epileptogenic abnormality of the brain that is able to spontaneously generate paroxysmal activity and typically manifested by sudden brief episodes of altered or diminished consciousness, involuntary movements, or convulsions.

Identifier: DOID:1826
Synonyms: aura; auras; awakening epilepsy; convulsions; cryptogenic epilepsies; cryptogenic epilepsy
Parent terms: is a brain disease
Child terms with annotated genes: electroclinical syndrome (192); Baraitser-Winter syndrome (7); Pitt-Hopkins syndrome (3); MEHMO syndrome (1); syndromic X-linked intellectual disability Hedera type (3); Christianson syndrome (1); autosomal dominant intellectual developmental disorder 60 with seizures (1); neurodevelopmental disorder with hypotonia, stereotypic hand movements, and impaired language (1); stress-induced childhood-onset neurodegeneration with variable ataxia and seizures (1); neurodevelopmental disorder with language delay and seizures (1); polyhydramnios, megalencephaly, and symptomatic epilepsy (1); neurodevelopmental disorder with hypotonia and speech delay (1); neurodevelopmental disorder with hypotonia, language delay, and skeletal defects with or without seizures (1); Halperin-Birk syndrome (1); cerebellar atrophy, developmental delay, and seizures (1); cerebellar atrophy with seizures and variable developmental delay (3); neurodevelopmental disorder with ataxia and brain abnormalities (1); microcephaly, epilepsy, and diabetes syndrome (2); autosomal recessive spinocerebellar ataxia 12 (1); developmental delay and seizures with or without movement abnormalities (1); microcephaly, growth deficiency, seizures, and brain malformations (1); complex cortical dysplasia with other brain malformations 15 (2); neurodevelopmental disorder with regression, abnormal movements, loss of speech, and seizures (1); intellectual developmental disorder with autistic features and language delay, with or without seizures (1); pyridoxamine 5'-phosphate oxidase deficiency (1); Kohlschutter-Tonz syndrome (7); KINSSHIP syndrome (1); visual epilepsy (42); status epilepticus (119); generalized epilepsy (37); focal epilepsy (102); Drug Resistant Epilepsy (4); Myoclonic Epilepsies (69); Glycosylphosphatidylinositol Deficiency (11); Febrile Seizures (18); early-onset epilepsy (8); Epilepsy, X-linked, with or without impaired intellectual development and dysmorphic features (1)
Further genes annotated only to more specific terms: 328
Evidence codes: IEA electronic annotation

Associated genes (259):
- 14-3-3zeta: implicated via orthology, IEA based on Ywhab (Rno) | marker via orthology, IEA based on Ywhaz (Rno)
- Ace: implicated via orthology, IEA based on ACHE (Hsa), BCHE (Hsa)
- Act42A: marker via orthology, IEA based on Actb (Rno)
- Act57B: marker via orthology, IEA based on Actb (Rno)
- Act5C: marker via orthology, IEA based on Actb (Rno)
- Act79B (Actin 79B): marker via orthology, IEA based on Actb (Rno)
- Act87E: marker via orthology, IEA based on Actb (Rno)
- Act88F: marker via orthology, IEA based on Actb (Rno)
- AGO1: implicated via orthology, IEA based on AGO1 (Hsa)
- al: implicated via orthology, IEA based on arxa (Dre)
- Aldh7A1: implicated via orthology, IEA based on aldh7a1 (Dre)
- Alg14: implicated via orthology, IEA based on ALG14 (Hsa)
- alpha-Spec: implicated via orthology, IEA based on SPTAN1 (Hsa)
- Ank2: implicated, CEA (PBac{WH}Ank2<f00518>|Mi{ET1}Ank2<MB04517>) PMID:36582832
- Appl: implicated via orthology, IEA based on APP (Hsa)
- Arc2: marker via orthology, IEA based on Arc (Rno)
- Ask1: marker via orthology, IEA based on Map3k5 (Rno)
- AsnRS: implicated via orthology, IEA based on NARS1 (Hsa)
- Atg6: marker via orthology, IEA based on Becn1 (Rno)
- Atpalpha: implicated, CEC (Atpα<DTS1>) PMID:16272407; CEA (Atpα<DTS1>) PMID:16272407; CEA (P{TRiP.HMS00703}unspecified) PMID:32344153 | implicated via orthology, IEA based on ATP1A3 (Hsa)
- Br140: marker via orthology, IEA based on Brd1 (Rno)
- bru1: implicated via orthology, IEA based on celf2 (Dre)
- bru2: implicated via orthology, IEA based on celf2 (Dre)
- btl: marker via orthology, IEA based on Fgfr1 (Rno)
- Ca-alpha1D: marker via orthology, IEA based on Cacna1d (Rno)
- Ca-Ma2d: implicated via orthology, IEA based on Cacna2d2 (Mmu)
- cac: implicated, CEA (P{TRiP.JF02572}unspecified) PMID:37152436 | implicated via orthology, IEA based on CACNA1B (Hsa)
- CalpA: marker via orthology, IEA based on Capn1 (Rno)
- CalpB: marker via orthology, IEA based on Capn1 (Rno)
- CaMKII: implicated via orthology, IEA based on Camk2d (Rno)
- Cdk5: implicated via orthology, IEA based on cdk-5 (Cel)
- Cdk5alpha: implicated via orthology, IEA based on cdka-1 (Cel)
- CG10055: implicated via orthology, IEA based on SHQ1 (Hsa)
- CG10226: implicated via orthology, IEA based on ABCB1 (Hsa), Abcb1b (Rno)
- CG11155: implicated via orthology, IEA based on GRIK2 (Hsa)
- CG13001: implicated via orthology, IEA based on zc4h2 (Dre)
- CG14787: implicated via orthology, IEA based on Cdyl (Mmu)
- CG15747: implicated via orthology, IEA based on NSRP1 (Hsa)
- CG17139: implicated via orthology, IEA based on Vdac1 (Rno), Vdac2 (Rno)
- CG17140: implicated via orthology, IEA based on Vdac1 (Rno), Vdac2 (Rno)
- CG17168: implicated via orthology, IEA based on SNIP1 (Hsa)
- CG18508: implicated via orthology, IEA based on C18orf32 (Hsa)
- CG2201: implicated via orthology, IEA based on CHKA (Hsa), CKI1 (Sce)
- CG3168: implicated via orthology, IEA based on Sv2a (Rno)
- CG42346: implicated via orthology, IEA based on NRROS (Hsa)
- CG4757: implicated via orthology, IEA based on ACHE (Hsa)
- CG4950: implicated via orthology, IEA based on NRROS (Hsa)
- CG7044: implicated via orthology, IEA based on BRAT1 (Hsa)
- CG7768: implicated via orthology, IEA based on Ppia (Rno)
- CG8850: marker via orthology, IEA based on Slc6a11 (Rno)
- CG9010: marker via orthology, IEA based on Gapdh (Rno)
- Chd1: implicated via orthology, IEA based on chd2 (Dre)
- cher: marker via orthology, IEA based on FLNA (Hsa)
- ClC-c: implicated via orthology, IEA based on CLCN3 (Hsa)
- clumsy: implicated via orthology, IEA based on GRIK2 (Hsa), Grik5 (Rno)
- cnc: implicated via orthology, IEA based on Nfe2l2 (Rno)
- comt: implicated, CEA (P{TRiP.JF01459}unspecified) PMID:32344153
- COX7A: implicated, CEA (P{TRiP.HMC04889}unspecified) PMID:32344153
- Cpsf73: implicated via orthology, IEA based on CPSF3 (Hsa)
- Ctr1A: implicated via orthology, IEA based on SLC31A1 (Hsa)
- Ctr1C: implicated via orthology, IEA based on SLC31A1 (Hsa)
- CycB: marker via orthology, IEA based on Ccnb1 (Rno)
- CycD: marker via orthology, IEA based on Ccnd1 (Rno)
- Cyp1: implicated via orthology, IEA based on Ppia (Rno)
- Dark: implicated via orthology, IEA based on Apaf1 (Rno)
- DCX-EMAP: implicated via orthology, IEA based on Eml1 (Rno)
- Delta: implicated via orthology, IEA based on DLL1 (Hsa)
- Dhc64C: implicated via orthology, IEA based on dhc-1 (Cel)
- Dhps: implicated via orthology, IEA based on DHPS (Hsa)
- dia: implicated via orthology, IEA based on DIAPH1 (Hsa)
- Dif: marker via orthology, IEA based on Rela (Rno)
- dl: marker via orthology, IEA based on Rela (Rno)
- dnc: marker via orthology, IEA based on Pde4a (Rno)
- Dop2R: implicated via orthology, IEA based on DRD2 (Hsa)
- dpn: implicated via orthology, IEA based on Hes1 (Rno)
- dpp: marker via orthology, IEA based on BMP4 (Hsa), Bmp4 (Rno)
- Dys (Dystrophin): marker via orthology, IEA based on Dmd (Rno)
- Eaat1: implicated, CEA (P{TRiP.HMS02659}unspecified) PMID:35668313
- eag: implicated, CEA (eag<4PM>) PMID:6100303; CEA (eag<1>|Sh<14>) PMID:16272407; CEA (eag<1>) PMID:16272407; 1 more
- eas: implicated, CEA (eas<2>) PMID:32492422; CEA (eas<alaE13>) PMID:37842098; CEA (eas<2>) PMID:27558668; 11 more
- eEF1alpha1 (eukaryotic translation elongation factor 1 alpha 1): implicated via orthology, IEA based on TEF2 (Sce), eef1a2 (Dre)
- eEF1alpha2: implicated via orthology, IEA based on TEF2 (Sce), eef1a2 (Dre)
- Egfr: marker via orthology, IEA based on Erbb4 (Rno)
- EMC10: implicated via orthology, IEA based on EMC10 (Hsa)
- Eno: marker via orthology, IEA based on Eno2 (Rno)
- esn: marker via orthology, IEA based on Prickle1 (Rno)
- Est-P: implicated via orthology, IEA based on ACHE (Hsa)
- Exo70: implicated via orthology, IEA based on EXOC7 (Hsa)
- for: implicated, CEA (for<s2>) PMID:29798846; CEA (for<s>) PMID:29798846; CEA (for<0>) PMID:29798846
- futsch: marker via orthology, IEA based on Map1b (Rno)
- GABA-B-R1: implicated via orthology, IEA based on Gabbr1 (Rno)
- Gabat: implicated via orthology, IEA based on Abat (Rno)
- Gad1: marker via orthology, IEA based on Gad1 (Rno), Gad2 (Rno) | implicated via orthology, IEA based on Gad2 (Mmu), gad1b (Dre), unc-25 (Cel)
- Gapdh1: marker via orthology, IEA based on Gapdh (Rno)
- Gapdh2: marker via orthology, IEA based on Gapdh (Rno)
- Gat: marker via orthology, IEA based on Slc6a1 (Rno)
- Gdh: marker via orthology, IEA based on Glud1 (Rno)
- gig: implicated via orthology, IEA based on TSC2 (Hsa)
- Girdin: implicated via orthology, IEA based on CCDC88A (Hsa)
- GlnRS: implicated via orthology, IEA based on QARS1 (Hsa)
- GluRIA: marker via orthology, IEA based on Gria1 (Rno) | implicated via orthology, IEA based on GRIA1 (Hsa)
- GluRIB: implicated via orthology, IEA based on GRIA1 (Hsa) | marker via orthology, IEA based on Gria1 (Rno)
- GluRIIB: implicated via orthology, IEA based on GRIK2 (Hsa), Grik5 (Rno)
- GluRIID: implicated via orthology, IEA based on GRIK2 (Hsa)
- GluRIIE: implicated via orthology, IEA based on GRIK2 (Hsa), Grik5 (Rno)
- Got1: marker via orthology, IEA based on Got1 (Rno)
- Got2: marker via orthology, IEA based on Got2 (Rno)
- Grik: implicated via orthology, IEA based on GRIK2 (Hsa), Grik5 (Rno)
- Gs1: implicated via orthology, IEA based on Glul (Rno)
- Gs2: implicated via orthology, IEA based on Glul (Rno)
- Gug: implicated via orthology, IEA based on ATN1 (Hsa)
- HDAC1: marker via orthology, IEA based on Hdac2 (Rno)
- HIPP1: implicated via orthology, IEA based on Cdyl (Mmu)
- Hr38: marker via orthology, IEA based on Nr4a2 (Rno)
- Hr96: marker via orthology, IEA based on Nr1i2 (Rno)
- Hsc70-3 (Heat shock protein 70 cognate 3): marker via orthology, IEA based on Hspa5 (Rno)
- htl: marker via orthology, IEA based on Fgfr1 (Rno)
- Ih: marker via orthology, IEA based on Hcn1 (Rno), Hcn2 (Rno)
- Iml1: implicated via orthology, IEA based on depdc5 (Dre)
- Indy: implicated, CEC (P{lacW}Indy<206>) PMID:34714823; CEA (P{lacW}Indy<206>) PMID:34714823
- Irk1: marker via orthology, IEA based on Kcnj11 (Rno)
- Jhedup: implicated via orthology, IEA based on ACHE (Hsa)
- jus: implicated, CEA (jus<iso7.8>) PMID:34544836; CEA (jus<unspecified>) PMID:12468028; CEA (PBac{WH}jus<f04904>|Df(3R)BSC501) PMID:28082408; 16 more
- KaiR1D: implicated via orthology, IEA based on GRIK2 (Hsa)
- kay: marker via orthology, IEA based on Fos (Rno), Fosl1 (Rno)
- kcc: implicated, CEC (kcc<DHS1>) PMID:19884312; CEA (kcc<DHS1>) PMID:24971529; CEA (P{TRiP.HMS01058}unspecified) PMID:24971529; 3 more | implicated via orthology, IEA based on Slc12a5 (Mmu)
- Klp3A: implicated, CEA (P{TRiP.GLC01416}unspecified) PMID:37152436
- Lcch3: implicated via orthology, IEA based on gabrb3 (Dre)
- Liprin-beta (Liprin-beta): implicated via orthology, IEA based on PPFIBP1 (Hsa)
- Lnpk: implicated via orthology, IEA based on LNPK (Hsa)
- LRP1: implicated, CEA (P{TRiP.JF01628}unspecified) PMID:35668313
- M6: implicated via orthology, IEA based on Plp1 (Rno)
- MBD-like: marker via orthology, IEA based on Mbd2 (Rno), Mbd3 (Rno)
- Mdr49: implicated via orthology, IEA based on ABCB1 (Hsa), Abcb1b (Rno)
- Mdr50: implicated via orthology, IEA based on ABCB1 (Hsa), Abcb1b (Rno)
- Mdr65: implicated via orthology, IEA based on ABCB1 (Hsa), Abcb1b (Rno)
- MED11: implicated via orthology, IEA based on MED11 (Hsa)
- Mer: marker via orthology, IEA based on Nf2 (Rno)
- mew: implicated via orthology, IEA based on ina-1 (Cel)
- mib1: implicated via orthology, IEA based on mib1 (Dre)
- Mkp3: marker via orthology, IEA based on Dusp6 (Rno)
- mle: implicated, CEA (mle<nap-ts1>) PMID:16272407
- mop: implicated via orthology, IEA based on PTPN23 (Hsa)
- MRP: implicated via orthology, IEA based on Abcc2 (Rno)
- msn: implicated via orthology, IEA based on mig-15 (Cel)
- mt:Cyt-b: marker via orthology, IEA based on Mt-cyb (Rno)
- Mthfs (Methenyltetrahydrofolate synthetase): implicated via orthology, IEA based on MTHFS (Hsa)
- Mtl (Mig-2-like): implicated via orthology, IEA based on mig-2 (Cel)
- mTor: implicated via orthology, IEA based on MTOR (Hsa)
- nAChRalpha1: implicated via orthology, IEA based on Chrna3 (Rno)
- nAChRalpha2 (nicotinic Acetylcholine Receptor alpha2): implicated via orthology, IEA based on Chrna3 (Rno)
- nAChRalpha3: implicated via orthology, IEA based on Chrna3 (Rno)
- nAChRalpha4: implicated via orthology, IEA based on Chrna3 (Rno)
- nAChRbeta2: implicated via orthology, IEA based on Chrna3 (Rno)
- Ncc69: implicated, CEA (P{TRiP.JF03097}unspecified) PMID:24971529; CEA (P{GD14863}unspecified) PMID:24971529 | implicated via orthology, IEA based on Slc12a2 (Rno)
- neur: marker via orthology, IEA based on Neurl1 (Rno)
- Neurochondrin: implicated via orthology, IEA based on NCDN (Hsa)
- NKCC: implicated via orthology, IEA based on Slc12a2 (Rno)
- Nmdar2: implicated, CEA (P{TRiP.HMS02012}unspecified) PMID:34714823; CEA (P{TRiP.JF02044}unspecified) PMID:34714823 | marker via orthology, IEA based on Grin2b (Rno)
- Nos: implicated, CEA (P{UAS-mNos2.Mac}unspecified) PMID:34645891; CEA (Nos<Δall>) PMID:34645891; CEA (P{TRiP.HMC03076}unspecified) PMID:34645891; 1 more | implicated via orthology, IEA based on Nos2 (Mmu)
- NPFR: implicated via orthology, IEA based on NPY5R (Hsa) | marker via orthology, IEA based on Npy1r (Rno)
- Nrg: implicated, CEA (Nrg<l7>) PMID:36582832
- nrv2: implicated, CEA (P{TRiP.HMS01637}unspecified) PMID:32344153
- Nrx-IV: implicated via orthology, IEA based on Cntnap2 (Rno)
- nudC: implicated via orthology, IEA based on nud-1 (Cel)
- nudE: implicated via orthology, IEA based on nud-2 (Cel)
- Oatp30B: implicated, CEA (P{GD12775}unspecified) PMID:37770509
- org-1: implicated via orthology, IEA based on TBX1 (Hsa)
- para (paralytic): implicated, CEA (P{TRiP.HMS00868}unspecified) PMID:33876820; CEA (P{TRiP.HMS00868}unspecified) PMID:35668313; CEA (para<GEFS+>) PMID:32054635; 31 more | implicated via orthology, IEA based on Scn1a (Rno); IEA based on Scn1a (Rno), Scn2a (Rno), Scn8a (Mmu), scn1lab (Dre)
- Pbgs: marker via orthology, IEA based on Alad (Rno)
- Pi4KIIalpha: implicated via orthology, IEA based on PI4K2A (Hsa)
- PIG-A: implicated via orthology, IEA based on PIGA (Hsa)
- PIG-H: implicated via orthology, IEA based on PIGH (Hsa)
- PIG-M: implicated via orthology, IEA based on PIGM (Hsa)
- PIG-U: implicated via orthology, IEA based on PIGU (Hsa)
- pk: implicated, CEA (P{UAS-pk.G}unspecified) PMID:25024231; CEA (pk<sple-4>) PMID:25024231; CEA (pk<sple-1>) PMID:21276947; 7 more | marker via orthology, IEA based on Prickle1 (Rno)
- Pld (Phospholipase D): marker via orthology, IEA based on Pld1 (Rno), Pld2 (Rno)
- ple (pale): marker via orthology, IEA based on Th (Rno)
- PolG1: implicated via orthology, IEA based on POLG (Hsa)
- porin: implicated via orthology, IEA based on Vdac1 (Rno), Vdac2 (Rno)
- Porin2: implicated via orthology, IEA based on Vdac1 (Rno), Vdac2 (Rno)
- Ptp99A: marker via orthology, IEA based on Ptprz1 (Rno)
- pum: implicated via orthology, IEA based on PUM1 (Hsa)
- Rab3: implicated via orthology, IEA based on rab-3 (Cel)
- Rac1: implicated via orthology, IEA based on ced-10 (Cel)
- Rac2: implicated via orthology, IEA based on ced-10 (Cel)
- Rdl: implicated via orthology, IEA based on unc-49 (Cel)
- RFeSP: marker via orthology, IEA based on Uqcrfs1 (Rno)
- rg: implicated via orthology, IEA based on NBEA (Hsa)
- RnrL: marker via orthology, IEA based on Rrm1 (Rno)
- Rop: implicated via orthology, IEA based on stxbp1b (Dre)
- Rrp1: marker via orthology, IEA based on Apex1 (Rno)
- RSG7: marker via orthology, IEA based on Rgs7 (Rno)
- Rtnl1: marker via orthology, IEA based on Rtn4 (Rno)
- sand: implicated, CEA (P{TRiP.JF01874}unspecified) PMID:31025939; CEA (P{GD1866}unspecified) PMID:31025939
- Sbf: implicated, CEA (P{TRiP.HMS00414}unspecified) PMID:37152436
- Scamp: implicated via orthology, IEA based on Scamp5 (Mmu)
- SCAR: implicated via orthology, IEA based on WASF1 (Hsa)
- Sec71: implicated via orthology, IEA based on ARFGEF1 (Hsa)
- sei (seizure): implicated, CEA (sei<1>) PMID:16272407
- sesB: implicated, CEA (P{TRiP.HMS01549}unspecified) PMID:32344153
- sgll: implicated via orthology, IEA based on pnpo (Dre)
- Sh: implicated, CEA (eag<1>|Sh<14>) PMID:16272407; CEA (Sh<120>|eag<1>) PMID:33646119; CEA (Sh<14>) PMID:6100303; 2 more | implicated via orthology, IEA based on Kcna1 (Mmu)
- Shab: implicated via orthology, IEA based on KCNB1 (Hsa)
- Sirt1: marker via orthology, IEA based on SIRT1 (Hsa), Sirt1 (Rno)
- sky: implicated via orthology, IEA based on TBC1D24 (Hsa)
- SLO2: implicated, CEA (P{UAS-SLO2.DN}unspecified) PMID:34544836
- smo: marker via orthology, IEA based on Smo (Rno)
- Snap25: implicated, CEA (P{TRiP.JF02615}unspecified) PMID:39342484
- sona (sol narae): marker via orthology, IEA based on Adamts1 (Rno)
- sotv: implicated via orthology, IEA based on EXT2 (Hsa)
- spel1: marker via orthology, IEA based on Msh2 (Rno)
- sr: marker via orthology, IEA based on Egr1 (Rno)
- SREBP: marker via orthology, IEA based on Srebf2 (Rno)
- Ssadh: implicated via orthology, IEA based on Aldh5a1 (Mmu)
- sti: implicated via orthology, IEA based on Cit (Rno)
- stj: implicated via orthology, IEA based on Cacna2d2 (Mmu)
- stl: marker via orthology, IEA based on Adamts1 (Rno)
- Stlk: implicated via orthology, IEA based on strada (Dre)
- stol: implicated via orthology, IEA based on Cacna2d2 (Mmu)
- stv: marker via orthology, IEA based on Bag3 (Rno)
- Sur: marker via orthology, IEA based on Abcc8 (Rno)
- Syn (Synapsin): implicated via orthology, IEA based on Syn2 (Mmu)
- Syt1: marker via orthology, IEA based on Syt1 (Rno)
- Syt4: marker via orthology, IEA based on Syt4 (Rno)
- Syx1A (Syntaxin 1A): implicated via orthology, IEA based on stx1b (Dre)
- Tango14: implicated, CEA (P{TRiP.JF01144}unspecified) PMID:37152436
- tau: implicated via orthology, IEA based on Mapt (Rno)
- Tengl1 (Testis EndoG-Like 1): marker via orthology, IEA based on Endog (Rno)
- Tengl2: marker via orthology, IEA based on Endog (Rno)
- Tengl3: marker via orthology, IEA based on Endog (Rno)
- Tengl4: marker via orthology, IEA based on Endog (Rno)
- tgo: implicated via orthology, IEA based on ARNT2 (Hsa)
- tko: implicated, CEA (tko<25t>) PMID:15312786; CEA (tko<25t>) PMID:20034480; CEA (tko<25t>) PMID:26812173; 1 more
- TkR99D: marker via orthology, IEA based on Tacr3 (Rno)
- Tmtc3: implicated, CEA (P{GD2121}unspecified) PMID:28973161
- Top1: implicated, CEA (Df(1)ED7294|P{lacW}Top1<JS>) PMID:17360915
- Trhn: marker via orthology, IEA based on Tph2 (Rno)
- trio: implicated via orthology, IEA based on unc-73 (Cel)
- Trs23: implicated via orthology, IEA based on TRAPPC4 (Hsa)
- Ube3a: implicated, CEA (P{UAS-Ube3a.R}unspecified) PMID:39197537; CEA (P{UAS-Ube3a.R}unspecified) PMID:32344153 | implicated via orthology, IEA based on UBE3A (Hsa)
- unc-13: implicated, CEA (P{TRiP.JF02440}unspecified) PMID:33876820
- Vha100-1: implicated via orthology, IEA based on ATP6V0A1 (Hsa)
- Vha100-2: implicated via orthology, IEA based on ATP6V0A1 (Hsa)
- Vha100-3 (Vacuolar H[+] ATPase 100kD subunit 3): implicated via orthology, IEA based on ATP6V0A1 (Hsa)
- Vha100-4: implicated via orthology, IEA based on ATP6V0A1 (Hsa)
- Vha100-5: implicated via orthology, IEA based on ATP6V0A1 (Hsa)
- Vha16-1: implicated via orthology, IEA based on VMA3 (Sce)
- Vha16-2: implicated via orthology, IEA based on VMA3 (Sce)
- Vha16-3: implicated via orthology, IEA based on VMA3 (Sce)
- Vha16-4: implicated via orthology, IEA based on VMA3 (Sce)
- Vha16-5: implicated via orthology, IEA based on VMA3 (Sce)
- Vha55: implicated, CEA (P{TRiP.HMS02132}unspecified) PMID:39075926 | implicated via orthology, IEA based on Atp6v1b2 (Mmu)
- vn (vein): marker via orthology, IEA based on Nrg1 (Rno)
- Vps50: implicated via orthology, IEA based on VPS50 (Hsa)
- wfs1 (wolfram syndrome 1): marker via orthology, IEA based on Wfs1 (Rno)
- Wwox: implicated via orthology, IEA based on Wwox (Rno)
- XRCC1: marker via orthology, IEA based on Xrcc1 (Rno)
- zyd: implicated, CEA (zyd<1>) PMID:31025939; CEA (P{GD3723}unspecified) PMID:31025939
